immunodeficiency 32B
Xenopus tropicalis, Alliance of Genome Resources disease annotations

A monocyte, dendritic cell, and NK cell deficiency characterized by defects in monocyte, dendritic cell, and natural killer (NK) cell development or function resulting recurrent infections particularly viral nfections that has material basis in homozygous or compound heterozygous mutation in the IRF8 gene on chromosome 16q24.1.

Identifier: DOID:0111985
Synonyms: IMD32B; IMMUNODEFICIENCY 32B, MONOCYTE AND DENDRITIC CELL DEFICIENCY, AUTOSOMAL RECESSIVE; IRF8 DEFICIENCY, AUTOSOMAL RECESSIVE; monocyte and dendritic cell deficiency, autosomal recessive
Parent terms: is a autosomal recessive disease; is a monocyte, dendritic cell, and NK cell deficiency; is a leukocyte disease
Evidence codes: IEA electronic annotation

Associated genes (1):
- irf8 (interferon regulatory factor 8): implicated via orthology, IEA based on IRF8 (Hsa)
